Set: regulation of vasodilation
Species: Homo sapiens
Database: Harmonizome dataset GO Biological Process Annotations 2015
Description: Any process that modulates the frequency, rate or extent of increases in the diameter of blood vessels. (Gene Ontology, GO_0042312)
Link: http://amigo.geneontology.org/amigo/term/GO:0042312
Set type: biological process

Genes (40):
UTS2, AGT, GJA1, HMGCR, CPS1, PLA2G6, CRP, ALOX12, SCPEP1, UTS2R, NOS2, NPR1, UCN, ADRA2A, ACE, NPPC, ADRB2, GJA5, EGFR, CFTR, HMOX1, PPARD, ADCYAP1, ACE2, INS,
F2RL1, GPER1, P2RY1, NOS1, NPPB, AGTR2, EPHX2, PTPRM, NOS3, AGTR1, P2RY2, ADORA1, UTS2B, ADM, VIP
